# Phrynoderma

Organism: Homo sapiens
Source: Enrichr library DisGeNET
Set type: genes associated with a disease
Resource: https://www.disgenet.org

Genes (14):
DSG4, FKBP14, KRT81, SAT1, KRT86, KRT83, COL6A1, POFUT1, TRIP4, KRT16, NLRP1, COL6A3, MBTPS2, COL6A2
